Gene set: IRIGINOL HEXAACEATATE
Species: Homo sapiens
Database: Harmonizome dataset DGIdb Drug Targets 2026
Link: https://dgidb.org/results?searchType=drug&searchTerms=IRIGINOL HEXAACEATATE
Set type: drug
Association: protein-drug associations by data aggregation and curation
Measurement: association by data aggregation

Genes (11):
- CBFB (core-binding factor subunit beta)
- RUNX1 (RUNX family transcription factor 1)
- BLM (BLM RecQ like helicase)
- ALOX15 (arachidonate 15-lipoxygenase)
- RECQL (RecQ like helicase)
- APEX1 (apurinic/apyrimidinic endodeoxyribonuclease 1)
- HPGD (15-hydroxyprostaglandin dehydrogenase)
- POLK (DNA polymerase kappa)
- KDM4E (lysine demethylase 4E)
- MAPT (microtubule associated protein tau)
- VDR (vitamin D receptor)
